Disease: multiple congenital anomalies-hypotonia-seizures syndrome 4
Species: Saccharomyces cerevisiae S288C
Database: Alliance of Genome Resources disease annotations
Description: A multiple congenital anomalies-hypotonia-seizures syndrome characterized by onset in the first months of life of refractory seizures and severe global developmental delay that has material basis in homozygous or compound heterozygous mutation in the PIGQ gene on chromosome 16p13.3.
Identifier: DOID:0112213
Synonyms: DEE77; developmental and epileptic encephalopathy 77; early infantile epileptic encephalopathy 77; EIEE77; glycosylphosphatidylinositol biosynthesis defect 19; GPIBD19
Parent terms: is a early infantile epileptic encephalopathy; is a autosomal recessive disease; is a multiple congenital anomalies-hypotonia-seizures syndrome; is a developmental and epileptic encephalopathy; is a Glycosylphosphatidylinositol Deficiency
Evidence codes: IEA electronic annotation

Associated genes (1):
- GPI1 (phosphatidylinositol N-acetylglucosaminyltransferase): implicated via orthology, IEA based on PIGQ (Hsa)
